acrosomal membrane
Macaca mulatta, Gene Ontology annotations

The membrane that surrounds the acrosomal lumen. The acrosome is a special type of lysosome in the head of a spermatozoon that contains acid hydrolases and is concerned with the breakdown of the outer membrane of the ovum during fertilization.

Identifier: GO:0002080
Parent terms: is a secretory granule membrane; part of acrosomal vesicle
Child terms with annotated genes: inner acrosomal membrane (4); outer acrosomal membrane (3)
Aspect: cellular component
Evidence codes: IBA biological aspect of ancestor; IEA electronic annotation; ISS sequence or structural similarity

Genes annotated directly (5):
- CCDC136 (coiled-coil domain containing 136): is active in, IBA
- IZUMO1 (izumo sperm-oocyte fusion 1): is active in, IBA
- SPACA1 (sperm acrosome associated 1): is active in, IBA | located in, IEA
- TEKT3 (tektin 3): located in, ISS
- TMEM95 (transmembrane protein 95): is active in, IBA | located in, IEA

Genes annotated directly: located in, IEA (9):
- CAV2 (caveolin 2)
- HYAL3 (hyaluronidase 3)
- PCSK4 (proprotein convertase subtilisin/kexin type 4)
- PKDREJ (polycystin family receptor for egg jelly)
- PLA1A (phospholipase A1 member A)
- SPACA3 (sperm acrosome associated 3)
- TRIP11 (thyroid hormone receptor interactor 11)
- USP8 (ubiquitin specific peptidase 8)
- VPS13B (vacuolar protein sorting 13 homolog B)

Further genes annotated to more specific terms (4):
EQTN, CD46, TMEM190, SPACA4
